Organism: Bos taurus
Source: Gene Ontology annotations
Aspect: biological process
Evidence codes: IEA electronic annotation

Genes annotated directly (2):
- FEN1 (flap structure-specific endonuclease 1): involved in, IEA
- RAD21 (RAD21 cohesin complex component): involved in, IEA

Further genes annotated to more specific terms (5):
- NSMCE2 (NSE2 (MMS21) homolog, SMC5-SMC6 complex SUMO ligase)
- SLF1 (SMC5-SMC6 complex localization factor 1)
- BUB1 (BUB1 mitotic checkpoint serine/threonine kinase)
- MACROH2A1 (macroH2A.1 histone)
- SLF2 (SMC5-SMC6 complex localization factor 2)

GO term: positive regulation of sister chromatid cohesion
Any process that activates or increases the frequency, rate or extent of sister chromatid cohesion.
Identifier: GO:0045876
Synonyms: up regulation of sister chromatid cohesion; up-regulation of sister chromatid cohesion; upregulation of sister chromatid cohesion
Parent terms: is a regulation of sister chromatid cohesion; is a positive regulation of cell cycle process; is a positive regulation of chromosome organization
Regulates: positively regulates sister chromatid cohesion
Child terms with annotated genes: positive regulation of maintenance of sister chromatid cohesion (5)
